positive regulation of error-prone translesion synthesis (GO:1904333)
Homo sapiens, miEAA, GO Annotations indirect mature

microRNAs (56):
hsa-let-7f-2-3p hsa-miR-100-5p hsa-miR-1185-1-3p hsa-miR-1185-2-3p hsa-miR-1226-3p hsa-miR-1247-3p hsa-miR-1262 hsa-miR-192-5p hsa-miR-1976 hsa-miR-215-5p hsa-miR-25-5p hsa-miR-298 hsa-miR-3160-3p hsa-miR-375-3p hsa-miR-378a-5p hsa-miR-4327 hsa-miR-4424 hsa-miR-4487 hsa-miR-4517 hsa-miR-4536-3p hsa-miR-455-3p hsa-miR-4649-3p hsa-miR-4676-5p hsa-miR-4695-3p hsa-miR-4701-3p
hsa-miR-4722-5p hsa-miR-4793-3p hsa-miR-508-5p hsa-miR-517a-3p hsa-miR-517b-3p hsa-miR-517c-3p hsa-miR-542-3p hsa-miR-558 hsa-miR-5683 hsa-miR-575 hsa-miR-625-3p hsa-miR-640 hsa-miR-6499-3p hsa-miR-6512-3p hsa-miR-6516-5p hsa-miR-661 hsa-miR-665 hsa-miR-6720-5p hsa-miR-6736-5p hsa-miR-6742-3p hsa-miR-6776-5p hsa-miR-6790-3p hsa-miR-6808-5p hsa-miR-6821-3p hsa-miR-6849-3p
hsa-miR-6858-3p hsa-miR-6893-5p hsa-miR-7160-5p hsa-miR-766-3p hsa-miR-7703 hsa-miR-940
